Organism: Caenorhabditis elegans
Source: Alliance of Genome Resources disease annotations
Evidence codes: IEA electronic annotation

Associated genes (1):
- ceh-32 (Homeobox protein ceh-32): implicated via orthology, IEA based on SIX6 (Hsa)

Disease: optic disc anomalies with retinal and/or macular dystrophy
A microphthalmia that has material basis in homozygous mutation in the SIX6 gene on chromosome 14q23.
Identifier: DOID:0080635
Synonyms: COLOBOMATOUS OPTIC DISC-MACULAR ATROPHY-CHORIORETINOPATHY SYNDROME; ODRMD; SIX6-RELATED CONDITION
Parent terms: is a autosomal recessive disease; is a microphthalmia
